Organism: Homo sapiens
Source: DisGeNET, all sources
Class: Disease or Syndrome

Score 0.3 or more (13):
COLQ, ARHGAP15, NALF1, ABO, BMPR1B, ELN, GTPBP1, GPR158, SLC35F3, ETFA, SEM1, FADD, ISL2

Score 0.1 to 0.3 (47):
- BDNF (brain derived neurotrophic factor)
- BTD (biotinidase)
- CACNB2 (calcium voltage-gated channel auxiliary subunit beta 2)
- CALCB (calcitonin related polypeptide beta)
- CALD1 (caldesmon 1)
- COL6A1 (collagen type VI alpha 1 chain)
- DOCK3 (dedicator of cytokinesis 3)
- EFEMP1 (EGF-like fibulin extracellular matrix protein 1)
- KCNK3 (potassium two pore domain channel subfamily K member 3)
- LOXL1 (lysyl oxidase like 1)
- OPCML (opioid binding protein/cell adhesion molecule like)
- PCSK5 (proprotein convertase subtilisin/kexin type 5)
- MAPK12 (mitogen-activated protein kinase 12)
- TIMP2 (TIMP metallopeptidase inhibitor 2)
- TNS1 (tensin 1)
- TRPS1 (transcriptional repressor GATA binding 1)
- BABAM2 (BRISC and BRCA1 A complex member 2)
- CWC27 (CWC27 spliceosome associated cyclophilin)
- SPINT2 (serine peptidase inhibitor, Kunitz type 2)
- TSPAN9 (tetraspanin 9)
- NISCH (nischarin)
- HECW1 (HECT, C2 and WW domain containing E3 ubiquitin protein ligase 1)
- TNRC6B (trinucleotide repeat containing adaptor 6B)
- UNC50 (unc-50 inner nuclear membrane RNA binding protein)
- PPP1R16B (protein phosphatase 1 regulatory subunit 16B)
- SNX24 (sorting nexin 24)
- SCAPER (S-phase cyclin A associated protein in the ER)
- KIF26B (kinesin family member 26B)
- ANO1 (anoctamin 1)
- KIAA1217 (KIAA1217)
- ZBTB4 (zinc finger and BTB domain containing 4)
- LINC01749 (long independently transcribed non-coding RNA 1749)
- CENPK (centromere protein K)
- HHIP (hedgehog interacting protein)
- KCNIP4 (potassium voltage-gated channel interacting protein 4)
- CRISPLD2 (cysteine rich secretory protein LCCL domain containing 2)
- ING5 (inhibitor of growth family member 5)
- FIBCD1 (fibrinogen C domain containing 1)
- STARD13 (StAR related lipid transfer domain containing 13)
- C1QTNF7 (C1q and TNF related 7)
- MED12L (mediator complex subunit 12L)
- FAM185A (family with sequence similarity 185 member A)
- ELFN1 (extracellular leucine rich repeat and fibronectin type III domain containing 1)
- LYPLAL1-DT (LYPLAL1 divergent transcript)
- LINC01508 (long independently transcribed non-coding RNA 1508)
- C1QTNF7-AS1 (C1QTNF7 antisense RNA 1)
- LINC02272 (long independently transcribed non-coding RNA 2272)

Score below 0.1, mostly text-mined (23):
- GDNF (glial cell derived neurotrophic factor)
- GFRA1 (GDNF family receptor alpha 1)
- RET (ret proto-oncogene)
- CALCA (calcitonin related polypeptide alpha)
- CRP (C-reactive protein)
- GJA1 (gap junction protein alpha 1)
- HPGD (15-hydroxyprostaglandin dehydrogenase)
- MMP1 (matrix metallopeptidase 1)
- MMP9 (matrix metallopeptidase 9)
- MT-CO1 (mitochondrially encoded cytochrome c oxidase I)
- MT-CO2 (mitochondrially encoded cytochrome c oxidase II)
- NME2 (NME/NM23 nucleoside diphosphate kinase 2)
- PTGS1 (prostaglandin-endoperoxide synthase 1)
- PTGS2 (prostaglandin-endoperoxide synthase 2)
- S100B (S100 calcium binding protein B)
- TAC1 (tachykinin precursor 1)
- TACR2 (tachykinin receptor 2)
- PHOX2B (paired like homeobox 2B)
- CALCRL (calcitonin receptor like receptor)
- AASDHPPT (aminoadipate-semialdehyde dehydrogenase-phosphopantetheinyl transferase)
- TAC4 (tachykinin precursor 4)
- NME1-NME2 (NME1-NME2 readthrough)
- MTCO2P12 (MT-CO2 pseudogene 12)

Disease: Diverticular Diseases
UMLS: C4317009
